# polyamine:proton antiporter activity (GO:0015312)

Organism: Homo sapiens
Source: miEAA, GO Annotations indirect mature

microRNAs (9):
- hsa-miR-31-5p
- hsa-miR-4763-3p
- hsa-miR-183-5p
- hsa-miR-193b-3p
- hsa-miR-4742-5p
- hsa-miR-6875-3p
- hsa-miR-4736
- hsa-miR-7150
- hsa-miR-1207-5p
